Organism: Homo sapiens
Source: Harmonizome dataset TargetScan Predicted Nonconserved microRNA Targets
Set type: microRNA
Association: target gene-microRNA associations predicted using nonconserved miRNA seed sequences
Measurement: association by computational motif search

Genes (224):
GUF1 RPGR TRIM49C LEKR1 AGXT2 PRMT2 LRRCC1 CENPK SLCO2A1 DCLRE1B MRPL48 PMP2 TRIM49 UQCRC2 RFPL3 OGFOD1 KCNJ3 GFM2 QKI FLJ44635 A4GNT TAF5L ARMCX3 PIP4P2 SH2D1A
RPIA AMIGO2 SCAI RCOR3 CAPS2 UBE2B DIO3 ZNF813 HOMEZ NANOG COL9A1 CDC42 PRMT6 FCRLB SLC44A3 CLDN12 GOLGA6L9 SMYD1 ATP8B1 PDCD6 CCL11 HHIPL2 FCGR1A TPH2 PTHLH
JAK2 GDPD1 CHMP5 HLA-E WDHD1 TOMM40L OR4N4 CDC23 SMC2 MACC1 SRSF12 KCNG3 LRRC8C MRPL22 CASS4 CDV3 SMIM15 PEX11B ERMP1 ARAP3 RSPH4A PRIM2 REEP3 ZFAT NMNAT3
C5orf24 ZNF280D CLEC1A ARFGAP3 AP1S2 MTRF1 RPE65 TMLHE RMP64 MRPS18C OLIG2 FDXR GPR158 MED20 KRT10-AS1 ZNF280B ANKRD49 RYR3 NHLRC1 SOX8 SMCO3 NCOA4 TATDN3 CNOT4 OTUD4
ADCYAP1 ARL17A DGKH CDK14 FYRD1 SEPTIN10 EFCAB13 SMC5 PPP1R16B ATP2C1 PLAA ZNF701 GTF2F2 HDAC2 CDC7 LINC03122 SLC46A2 GCA ARMC8 PNMA8A ZNF776 UACA TMEM14A MDM4 GPALPP1
RBMY1D RBMY1E RBMY1F SLC25A21 RBMY1A1 ST18 WDR7 GNG2 RBMY1J TMED5 MRPL44 RBMY1B ZFP28 PLCL1 SPTLC1 ABRAXAS1 BBIP1 SLC5A8 HLA-DOB RBM17 MYLIP EREG FZD7 XPO4 LRP6
CEP120 MARK1 ATP1A2 MYO3B FAM124A SH3YL1 MFSD11 CKAP2 METTL4 SLC6A15 ZNF680 GRIA3 FGFR1OP2 NMD3 WASL ZFPM2 USP12 LRRFIP1 RABL2B HSPA13 TRMT10A CXCL10 ZNF2 ANGPTL3 PLAAT5
APOL1 ZNF492 ASF1A RABL2A ZNF548 DGKB MDM2 THSD7B MTNAP1 SH3D19 GPRASP3 SLC18A2 PHACTR2 ZNF587B KIN OAZ1 CSGALNACT2 SERAC1 ASB4 JADE3 BCL11A ITGA11 ARPC5 TMEM41B PRKG2
TFCP2 RCHY1 EIF3A ENOPH1 MLLT6 PARG PDE1A POGLUT3 DDX50 EYA1 SPATA12 SDC1 NAPG HSFY2 HSFY1 TMEM131 TMEM170B DSC3 GBE1 NTRK2 CLK2 QSER1 SLC34A1 USP6

Gene set: hsa-miR-4777-3p
Link: http://www.targetscan.org/cgi-bin/targetscan/vert_70/targetscan.cgi?mirg=hsa-miR-4777-3p
